Relations of Homo sapiens MAPKAPK3 in curated interaction databases, through Pathway Commons

MAPKAPK3 interacts with ACSS2 (BioGRID) [PMID 35831314]; APP (BIND/BioGRID) [PMID 21832049]; ATF1 (BioGRID) [PMID 11335727]; ATF2 (BIND) [PMID 15546613]; AURKA (IntAct) [PMID 24412244]; BECN1 (BioGRID) [PMID 25693418]; BMI1 (BIND/BioGRID) [PMID 15563468]; BRAF (IntAct) [PMID 24412244]; BUB1 (IntAct) [PMID 24412244]; CBX4 (BIND) [PMID 15563468]; CDH1 (IntAct) [PMID 24412244]; CDKN2A (IntAct) [PMID 24412244]; CEBPA (BIND) [PMID 15588942]; CEBPD (BIND) [PMID 15588942]; CEBPE (BIND) [PMID 15588942]; COPS6 (IntAct/BioGRID) [PMID 21900206]; CREBBP (BIND) [PMID 15619633]; DCC (IntAct) [PMID 24412244]; DDX1 (BioGRID) [PMID 35831314]; DLC1 (IntAct) [PMID 24412244]; DNMT1 (BIND) [PMID 15688037]; DNMT3A (BIND) [PMID 15688037]; DNMT3B (BIND) [PMID 15688037]; E2F1 (BIND) [PMID 10766737, 11799067]; E2F2 (BIND) [PMID 10766737].
MAPKAPK3 interacts with E2F3 (BIND) [PMID 10766737]; E2F4 (BIND) [PMID 10766737, 11799067, 15525513, 15782160]; EEF2 (HPRD) [PMID 12171600]; EEF2K (HPRD) [PMID 12171600]; EGFR (IntAct) [PMID 24412244]; ELP3 (BIND) [PMID 15616580]; EZH2 (IntAct/BioGRID) [PMID 21900206]; FAM98B (BioGRID) [PMID 35831314]; FBXW7 (IntAct) [PMID 24412244]; H3-4 (BIND) [PMID 15619633, 16025112]; H4C1 (BIND) [PMID 15688037]; H4C11 (BIND) [PMID 15688037]; H4C12 (BIND) [PMID 15688037]; H4C13 (BIND) [PMID 15688037]; H4C14 (BIND) [PMID 15688037]; H4C15 (BIND) [PMID 15688037]; H4C16 (BIND) [PMID 15688037]; H4C2 (BIND) [PMID 15688037]; H4C3 (BIND) [PMID 15688037]; H4C4 (BIND) [PMID 15688037]; H4C5 (BIND) [PMID 15688037]; H4C6 (BIND) [PMID 15688037]; H4C8 (BIND) [PMID 15688037]; H4C9 (BIND) [PMID 15688037]; HDAC1 (BIND) [PMID 15619633, 15688037].
MAPKAPK3 interacts with HDAC2 (BIND) [PMID 15619633]; HDAC3 (BIND) [PMID 15619633]; HDAC4 (BIND) [PMID 15619633]; HDAC5 (BIND) [PMID 15619633]; HERC2 (IntAct/BioGRID) [PMID 32707033]; HES1 (BIND) [PMID 15546612]; HMGCS1 (BioGRID) [PMID 19953087]; HSPB1 (IntAct/BioGRID/HPRD) [PMID 8774846, 21575178, 25241761]; IGHM (IntAct/BioGRID) [PMID 21900206]; JUN (BIND) [PMID 15546613]; KAT2B (BIND) [PMID 15616580]; KRT25 (BIND) [PMID 15546612]; MAPK11 (IntAct/BioGRID) [PMID 21988832, 23602568, 26186194, 28514442, 32707033, 33961781 and 1 more]; MAPK13 (IntAct/BioGRID/HPRD) [PMID 9207191, 25241761]; MAPK14 (IntAct/BioGRID/HPRD) [PMID 11157753, 15331440, 23455922, 23602568, 25241761, 25852190 and 8 more]; MAPKAPK2 (IntAct/BioGRID) [PMID 32707033, 33961781]; MECP2 (BIND) [PMID 14633992]; MEF2A (IntAct/BioGRID) [PMID 25609649]; NEDD4 (BioGRID) [PMID 19953087]; NEDD4L (BioGRID) [PMID 19953087]; NRAS (IntAct) [PMID 24412244]; NUDT3 (BioGRID) [PMID 35831314]; PAPSS1 (BioGRID) [PMID 35831314]; PDGFRL (IntAct) [PMID 24412244]; PHC2 (BIND/BioGRID) [PMID 15563468].
MAPKAPK3 interacts with PIAS2 (BIND) [PMID 15580267]; PITRM1 (BioGRID) [PMID 35831314]; PKM (IntAct) [PMID 24606918]; PLS3 (BioGRID) [PMID 35831314]; POLR2A (BIND) [PMID 15546612]; PRKY (IntAct) [PMID 28514442]; PTPDC1 (BioGRID) [PMID 27432908]; PTPN5 (BioGRID) [PMID 27432908]; PTPN7 (BioGRID) [PMID 27432908]; PTPRR (BioGRID) [PMID 27432908]; QKI (BioGRID) [PMID 26186194, 28514442, 33961781]; RAB2A (IntAct/BioGRID) [PMID 21900206]; RAB8A (IntAct) [PMID 32227113]; RB1 (IntAct) [PMID 24412244]; RBL2 (BIND) [PMID 15525513]; RBPJ (BIND) [PMID 15546612]; RCSD1 (BioGRID) [PMID 15850461]; REST (BIND) [PMID 15035981]; RNF2 (BioGRID) [PMID 15563468]; SCRN2 (BioGRID) [PMID 35831314]; SCYL1 (IntAct/BioGRID) [PMID 32707033]; SMARCA4 (BIND) [PMID 15035981, 15616580]; SMARCA5 (BIND) [PMID 15616580]; SMARCC2 (BIND) [PMID 15035981]; SMS (IntAct/BioGRID) [PMID 21900206].
MAPKAPK3 interacts with SP1 (BIND) [PMID 15619633]; SP3 (BIND) [PMID 15619633]; SRC (IntAct) [PMID 24412244]; SRPK2 (BioGRID) [PMID 26167880]; STK11 (IntAct) [PMID 24412244]; SUMO3 (IntAct/BioGRID) [PMID 21900206]; SUPT16H (BIND) [PMID 15546612]; TAX1BP1 (BioGRID) [PMID 33545068]; TCF3 (BioGRID/HPRD) [PMID 10781029]; THAP12 (BioGRID) [PMID 20484669]; THOP1 (BioGRID) [PMID 35831314]; TRIM67 (BioGRID) [PMID 36215168]; UTP25 (BioGRID) [PMID 35271311]; WARS1 (BioGRID) [PMID 35831314].